# phospholipid efflux

Organism: Sus scrofa
Source: Gene Ontology annotations
Aspect: biological process
Evidence codes: IBA biological aspect of ancestor; IEA electronic annotation

The directed movement of a phospholipid out of a cell or organelle.

Genes annotated directly (3):
- SPNS1 (SPNS lysolipid transporter 1, lysophospholipid): involved in, IBA
- APOA5 (apolipoprotein A5): involved in, IBA
- APOA1 (apolipoprotein A1): involved in, IBA

Genes annotated directly: involved in, IEA (6):
ABCA12, ABCG1, BSP1, BSPH1, APOC3, ELSPBP1

Genes annotated directly: involved in, IBA; IEA (4):
ABCA7, ABCA1, APOA4, APOE

Identifier: GO:0033700
Synonyms: phospholipid export
Parent terms: is a phospholipid transport
